Organism: Homo sapiens
Source: Enrichr library Rummagene transcription factors
Set type: gene sets mined from supplementary tables of open-access papers
Resource: https://rummagene.com/

Genes (32):
- INSRR (insulin receptor related receptor)
- PNP (purine nucleoside phosphorylase)
- ZNFX1 (zinc finger NFX1-type containing 1)
- NFYC (nuclear transcription factor Y subunit gamma)
- UGT2B15 (UDP glucuronosyltransferase family 2 member B15)
- GRPEL1 (GrpE like 1, mitochondrial)
- UGT2B17 (UDP glucuronosyltransferase family 2 member B17)
- ITIH1 (inter-alpha-trypsin inhibitor heavy chain 1)
- SELENBP1 (selenium binding protein 1)
- PHB1 (prohibitin 1)
- EVI5 (ecotropic viral integration site 5)
- UGT2B11 (UDP glucuronosyltransferase family 2 member B11)
- BCAT1 (branched chain amino acid transaminase 1)
- EIF2S1 (eukaryotic translation initiation factor 2 subunit alpha)
- UGT2B10 (UDP glucuronosyltransferase family 2 member B10)
- UGT2B28 (UDP glucuronosyltransferase family 2 member B28)
- NOTCH2 (notch receptor 2)
- PAFAH1B1 (platelet activating factor acetylhydrolase 1b regulatory subunit 1)
- MBOAT2 (membrane bound glycerophospholipid O-acyltransferase 2)
- ATP2B4 (ATPase plasma membrane Ca2+ transporting 4)
- WWTR1 (WW domain containing transcription regulator 1)
- SERPINB2 (serpin family B member 2)
- NINJ1 (ninjurin 1)
- MXD4 (MAX dimerization protein 4)
- ADCY1 (adenylate cyclase 1)
- UGT2B7 (UDP glucuronosyltransferase family 2 member B7)
- P2RX4 (purinergic receptor P2X 4)
- TRO (trophinin)
- SLC66A3 (solute carrier family 66 member 3)
- YWHAE (tyrosine 3-monooxygenase/tryptophan 5-monooxygenase activation protein epsilon)
- XYLT2 (xylosyltransferase 2)
- UGT2B4 (UDP glucuronosyltransferase family 2 member B4)

Set: PMC7300082-41598 2020 66556 MOESM11 ESM.xlsx-Supplementary Table 10-KLF2 KLF2
Study: PMC7300082
